negative regulation of eye pigmentation
Rattus norvegicus, Gene Ontology annotations

Any process that stops, prevents, or reduces the frequency, rate or extent of establishment of a pattern of pigment in the eye of an organism.

Identifier: GO:0048074
Synonyms: down regulation of eye pigmentation; down-regulation of eye pigmentation; downregulation of eye pigmentation
Parent terms: is a regulation of eye pigmentation; is a negative regulation of developmental pigmentation
Regulates: negatively regulates eye pigmentation
Aspect: biological process
Evidence codes: ISO sequence orthology

Genes annotated directly (1):
- Ihh (Indian hedgehog signaling molecule): acts upstream of or within, ISO
